Organism: Bos taurus
Source: Gene Ontology annotations
Aspect: molecular function
Evidence codes: IEA electronic annotation

Genes annotated directly (1):
- VKORC1 (vitamin K epoxide reductase complex subunit 1): enables, IEA

GO term: vitamin-K-epoxide reductase (warfarin-insensitive) activity
Catalysis of the reaction: 3-hydroxy-2-methyl-3-phytyl-2,3-dihydronaphthoquinone + oxidized dithiothreitol + H2O = 2,3-epoxy-2,3-dihydro-2-methyl-3-phytyl-1,4-naphthoquinone + 1,4-dithiothreitol.
Identifier: GO:0047058
Parent terms: is a oxidoreductase activity, acting on CH or CH2 groups, disulfide as acceptor
